Set: rbpj
Organism: Homo sapiens
Source: Harmonizome dataset GeneRIF Biological Term Annotations
Set type: biological term
Association: gene-biological term associations from literature-supported statements describing functions of genes
Measurement: association by literature curation
recombination signal binding protein for immunoglobulin kappa J region. The protein encoded by this gene is a transcriptional regulator important in the Notch signaling pathway. The encoded protein acts as a repressor when not bound to Notch proteins and an activator when bound to Notch proteins. It is thought to function by recruiting chromatin remodeling complexes containing histone deacetylase or histone acetylase proteins to Notch signaling pathway genes. Several transcript variants encoding different isoforms have been found for this gene, and several pseudogenes of this gene exist on chromosome 9. [provided by RefSeq, Oct 2013] (NCBI Entrez Gene Database, 3516)

Genes (11):
RUNX3, RBPJL, NCOR2, NOTCH1, TLE1, COX4I2, RBPJ, BCL2A1, JAG1, PTF1A, NCOR1
